Organism: Mus musculus
Source: miEAA, GO Annotations indirect mature

microRNAs (12):
mmu-miR-124-3p, mmu-miR-1931, mmu-miR-1a-3p, mmu-miR-206-3p, mmu-miR-25-3p, mmu-miR-32-5p, mmu-miR-363-3p, mmu-miR-367-3p, mmu-miR-466l-3p, mmu-miR-679-3p, mmu-miR-92a-3p, mmu-miR-92b-3p

microRNA set: meiotic spindle (GO:0072687)
